FOXL2 (forkhead box L2)
Homo sapiens, ChEA3 tissue library, cervix

Content: genes co-expressed with the factor in samples of this tissue

Co-expressed genes (300):
HSPB7 RAB3IL1 PRRX2 MRPL23 ATOH8 PLIN4 FAM171A2 SGCA EFNA2 FOXO6 RP11-80H5.5 LRFN1 INPP5J RTN4R CYB5R3 LZTS2 SELENOM NKX2-1 SIX5 ROR2 CEBPA GPER1 RP1-169K13.3 GATA5 CCNO
GJD3 FZD2 DAGLA TBX3 WNT6 SERPINH1 GPX4 BORCS6 TLX3 RAB11FIP3 POLRMTP1 CALY ADAT3 LRRC26 RTN4RL1 NKX2-8 DNMT3L SOX12 SELENOO DLX3 CTXN1 CH507-9B2.2 LDB1 CBFA2T3 SOX18
RP11-313M3.1 OSBPL5 ADAMTSL5 MNX1 CITED4 NICOL1 ZGLP1 RNF126 CCDC102A GRINA AL034550.1 AC009133.22 CBX4 EMC6 RP11-529A4.4 HPD SNCG FBXL15 CTD-2410N18.5 MMP15 RHOV RP11-342M3.2 TESK1 ISL2 BARX1
OAF CXXC1 RP5-1061H20.3 BIN1 NR2F6 CCDC116 HOXD4 IRF2BP1 GDPD3 LRP3 SAT2 SLC25A22 ATP6V0C SDF4 RP11-425L10.1 RTN4RL2 HOXD11 RPRM WFS1 CHCHD10 ETV2 KREMEN2 ZBED1 GAMT CHPF
MRPL41 AC009065.1 PEBP4 BAHCC1 AC003006.7 CACNG3 ALKBH7 ICAM5 HOMER3 TRIM6-TRIM34 SLC25A1 IRX3 TMEM160 INO80B MRPS34 HEY2 CBX8 RTN2 DRD4 RBMXL2 FAM174C ZBTB47 MLF2 SRIP3 PRR7
NHLH1 PVRIG2P MON1A SMIM1 AC009299.5 RP11-352E6.2 CCDC107 FDXR REEP6 RPLP2P1 AC009336.19 CYCSP6 MEIOSIN PNPLA2 THAP8 PITX3 BPIFB4 USP2 PLPPR2 MCAT DUSP8 SDF2L1 TSR3 DEAF1 STUB1
VASN WBP2 MIF ZNF296 CPLX1 CTB-162E12.1 GALR3 CAMK2N2 CASKIN2 FYN AMH FGD1 RPL36 GAL3ST2 CTU1 ADM5 RP11-159J3.1 PHYHIP MAFA ZNF213 NKD2 ABCC11 ELANE MKRN4P PWWP2B
CTC-554D6.1 IGSF8 TLE5 PRSS56 NME4 FAM78A UNC119 MAPK7 C6orf136 RP11-540D14.8 ZNF628 ATG4D PGP URGCP-MRPS24 OTX1 MTND1P15 ATN1 SLC38A10 CSNK1G2 RHBDL1 METTL26 CCDC169-SOHLH2 SPATC1L GADD45GIP1 AKT1S1
CCNP ABTB2 RHBDD2 GAS2L1 SCYL1 DBN1 ESS2 SBK2 EVI5L ASS1P4 CACNB2 CD81 LYPD3 COMTD1 SAP25 AC129492.1 ATAT1 EHMT2 NRGN CTAG2 KCTD2 GCAT RCN3 REPIN1 CTD-2008P7.6
GIP PALM EXOSC4 EGLN1P1 MRPL34 LEFTY1 BAMBI AC112497.1 IMPDH1P10 RPLP2 GFY RP5-862P8.3 DMPK ORAI1 KLF18 CEBPD USP20 LTBR AMHR2 RANBP3 TRIM47 SYT7 ITPKA PRG2 PXDC1
RPS16P9 GRAMD1A PELP1 CSAG4 PIK3R2 OR2S1P RPL18AP15 LHPP XAB2 ZNF777 TLE2 MPV17L2 DDX54 INPP5E IQSEC2 LMAN2 ZBTB22 RP11-174O3.1 NOC2LP1 RWDD4P2 TUBB8P5 FZD9 TRADD PDXP LY6E
NR1H2 SORCS2 POR SLC25A6 UCN DHRSX IL17REL MRPL4 ZNF598 TRIP6 HECTD3 FAM8A6P C19orf81 RP11-571M6.15 PRMT7 HHIPL2 BPIFA2 CLPTM1 ECEL1P2 DCXR HPDL GOLGA8F MAP3K10 PRICKLE3 MIR1199
